regulation of Notch signaling pathway
Macaca mulatta, Gene Ontology annotations

Any process that modulates the frequency, rate or extent of the Notch signaling pathway.

Identifier: GO:0008593
Synonyms: regulation of N signaling pathway; regulation of N signalling pathway; regulation of Notch signalling pathway
Parent terms: is a regulation of signal transduction
Regulates: regulates Notch signaling pathway
Child terms with annotated genes: negative regulation of Notch signaling pathway (24); positive regulation of Notch signaling pathway (28)
Aspect: biological process
Evidence codes: IBA biological aspect of ancestor; IEA electronic annotation

Genes annotated directly: involved in, IEA (7):
ADAM10 CD46 DTX1 DTX3 PRAG1 SYNJ2BP TSPEAR

Genes annotated directly: involved in, IBA; IEA (4):
POFUT1, MFNG, RFNG, LFNG

Genes annotated directly: involved in, IBA (5):
NEURL1 NLE1 LLGL1 GALNT11 LLGL2

Further genes annotated to more specific terms (49):
AAK1, ARRB1, ARRDC1, BEND6, BMP2K, CBFA2T2, CCN3, CCNC, CDK3, CHAC1, DLK1, DLK2, DLL1, DLL3, DLL4, EPN2, GATA5, GDPD5, HES1, HES5, HEY1, HEY2, HIF1AN, IL6ST, JAG1,
JAG2, MESP1, MMP14, MRPL4, NRARP, PDCD10, POGLUT1, RHBDF2, RITA1, RMP64, SRC, TCIM, TGFB2, TM2D1, TM2D2, TM2D3, TP63, TSPAN14, TSPAN15, TSPAN5, WNT1, YAP1, ZBTB7A, ZMIZ1
